negative regulation of determination of dorsal identity
Homo sapiens, Gene Ontology annotations

Any process that stops, prevents, or reduces the frequency, rate or extent of determination of dorsal identity.

Identifier: GO:2000016
Parent terms: is a negative regulation of multicellular organismal process; is a regulation of determination of dorsal identity
Regulates: negatively regulates determination of dorsal identity
Aspect: biological process
Evidence codes: IDA direct assay; IEA electronic annotation

Genes annotated directly (2):
- DDIT3 (DNA damage inducible transcript 3): involved in, IDA PMID:16434966; IEA
- SOSTDC1 (sclerostin domain containing 1): involved in, IDA PMID:15020244
